Organism: Homo sapiens
Source: Harmonizome dataset DISEASES Curated Gene-Disease Association Evidence Scores
Set type: disease
Association: gene-disease associations by integrating evidence from manual literature curation
Measurement: association by literature curation

Genes (12):
ABCA1, APOA1, APOB, APOBR, CETP, F12, ITPKC, LDLRAP1, LPA, RSAD2, SCN9A, SERPING1

Gene set: peripheral vascular disease
A vascular disease that is characterized by obstruction of larger arteries not within the coronary, aortic arch vasculature, or brain. (Human Disease Ontology, DOID_341)
